Organism: Homo sapiens
Source: ChEA3 tissue library, endocrine glands
Content: genes co-expressed with the factor in samples of this tissue

Co-expressed genes (300):
SPINK9, KCNJ2, C1QTNF2, B3GAT2, TCL1B, LIN52, BUB1B, ESRRB, RP11-44M6.3, RP1-34L19.1, LYRM1, NBPF25P, CNKSR2, PDCD4, CYP2C19, ITPRIPL1, MOGAT3, STK31, UBTFL11, HNF4A, RBM20, SLC3A1, SINHCAFP3, FZD7, EEF1A1P31,
KNL1, PLD5, DDX4, CFAP251, ANKRD55, APOOL, DPPA3, ZNF799, CHMP4B, HMGN1P14, IL1RAPL1, AC005086.2, USP49, NHSL1, RNF168, MARCHF6, ONECUT3, GPR83, C8orf34, AL365202.1, EXOSC9, SPATA4, SLC7A3, STK33P1, LMOD3,
KCNMB1, DAZL, DAW1, RNF122, WIPF3, AC000367.1, DPPA4, CPEB3, SEMA4F, KCNJ15, TAF12, RP11-617J18.1, BTN2A3P, GPR35, GMFB, WIPF2, KLRK1, PRPF18, BAG4, KHDC3L, CSTF1, HIF3A, MAFF, RAD54L2, SPANXN1,
NDST4, XRCC2, SUSD5, DNAH12, LLNLF-187D8.1, LARS2, KAT7, RPL34P1, RP11-694O4.1, CYP27C1, RP13-492C18.2, BPNT1, TMPRSS12, NECAB1, MAEL, RIT1, HS3ST3B1, CTD-2192J16.20, LIN28A, RPL21P10, CD300E, ST8SIA1, TEFM, KCNH6, LYPD4,
OR6K1P, NBPF20, PEX11A, CFAP157, RP11-346D6.4, CXADR, SENP5, SENP7, NR6A1, RP11-680E19.1, COA7, RPL23AP15, PSMC1P11, LPAR3, CDX1, CCDC13, RBFOX3, BUB3P1, PCDHB11, XAGE5, PCDHGA10, BTBD7P1, RPL12P13, RPL31P61, SCGB2A2,
SAP130, RBM46, DNAJC28, MACC1, AC010287.1, EFNA5, MAP7D2, PKD2L2, CD47, CLDN18, MED21, RPS11P6, NMUR1, AC073900.4, ZSCAN4, TUBB8, REC8, DIS3L, AL353898.1, AC002429.5, DEPDC4, KLB, CLPS, PRRG3, MOSPD1,
ATP8B3, VN1R1, RGR, CBARP, RP11-462B18.1, RP11-43P5.1, MYADML, DNAJB5P1, SPATA3, UBE2N, AURKB, EFCAB12, RP11-566K19.12, RIGI, PYY, NCALD, ZNF302, BMPR1B, RP3-499B10.3, EMC3-AS1, KLF17, RP11-67P15.1, RAD9A, FAM222B, NOG,
RASGEF1B, CPEB1, BUB1, FGF23, RP5-1198O20.5, SIM2, MEIOB, TRIM71, SEPTIN12, GTF2H2C, FAM193A, GRIN3B, SPIB, RP11-50D9.1, GRIN2A, RP11-324H7.1, RP11-111M22.2, USP32P2, ZNF121, PAX5, ACTL11P, ZBTB8A, HEPACAM, METTL21A, ST13P18,
RPS6KA6, ENO1P1, AC073055.2, GDPGP1, RP11-1396O13.2, RPL7AP64, ZSCAN5B, RPL21P119, PSTK, UTP14A, RP11-543P15.1, MTND4P6, IRX5, AC007325.1, SV2C, TEX11, SYT14, AIPL1, USP8, ATF4P3, RC3H1, WHR1B, RP11-123C21.2, HRH1, TEX14,
CTH, TPH1, OR13I1P, RP11-312J18.5, PCDH9, SLC25A14P1, ZC2HC1B, CEP41, SCYL3, HMGB1P21, ST13P2, AC092718.1, MED26, CTD-2651B20.5, DRC12, YAE1, TTC17, PABPC1P3, KRT18P55, TLK2P1, STRA8, MTND5P13, VENTX, RP11-726G23.12, RP1-321E8.5,
MYOG, CTD-2132H18.5, RP11-292B8.2, KRT18P25, NOX4, SEPTIN10P1, CCL3L1, OTX2, BTN3A2, NUCKS1P1, AC138645.2, RP1-273G13.1, TRIM60P13, KRT18P46, KRT16P3, STRN3, ACY3, OR2R1P, KRT18P16, TCEAL5, RP11-458F8.3, AC005255.5, MLLT3, AK4P6, RHEBL1,
TPTE2P3, UPF3B, UTP18, MTFMT, APOOP5, SLC7A14, FFAR1, LRRC4C, RPS26P4, ILF2, TLCD4, KRT18P38, KRT18P65, SMIM31, SLC2A4, MANEAL, GPR21, MYO16, RP11-254G11.1, GCKR, ZC3HC1, TBC1D7, WDR43, THAP8, FGF8

Transcription factor: ZNF16 (zinc finger protein 16)
